Gene set: PHPT1
Species: Homo sapiens
Database: Harmonizome dataset DEPOD Substrates of Phosphatases
Description: phosphohistidine phosphatase 1. This gene encodes an enzyme that catalyzes the reversible dephosphorylation of histidine residues in proteins. It may be involved in the dephosphorylation of G-beta and ATP citrate lyase and in negatively regulating CD4 T lymphocytes by dephosphorylation and inhibition of KCa3.1 channels. Alternative splicing results in multiple transcript variants. [provided by RefSeq, Dec 2013] (NCBI Entrez Gene Database, 29085)
Link: http://www.koehn.embl.de/depod/showp.php?gene=PHPT1
Set type: phosphatase
Association: substrate-phosphatase associations from curation of literature and protein informatics databases
Measurement: association by data aggregation

Genes (4):
KCNN4, H4C16, GNB1, ACLY
